Organism: Xenopus tropicalis
Source: Alliance of Genome Resources disease annotations
Evidence codes: IEA electronic annotation

Associated genes (1):
- tpp1 (tripeptidyl peptidase I): implicated via orthology, IEA based on TPP1 (Hsa), Tpp1 (Mmu), tpp1 (Dre)

Disease: neuronal ceroid lipofuscinosis 2
A neuronal ceroid lipofuscinosis that is characterized by 'curvilinear' profile lipopigment pattern and has material basis in homozygous or compound heterozygous mutation in the TPP1 gene on chromosome 11p15.
Identifier: DOID:0110726
Synonyms: CLN2; Jansky-Bielschowsky disease; neuronal ceroid lipofuscinosis 2 variable age at onset; neuronal ceroid lipofuscinosis type 2
Parent terms: is a autosomal recessive disease; is a neuronal ceroid lipofuscinosis
